Organism: Schizosaccharomyces pombe
Source: Gene Ontology annotations
Aspect: cellular component
Evidence codes: IDA direct assay

Genes annotated directly (2):
- alp14 (microtubule polymerase alp14): part of, IDA PMID:14742702; IDA PMID:19606211
- alp7 (kinetochore-associated protein Alp7): part of, IDA PMID:14742702; IDA PMID:19606211

GO term: TACC/TOG complex
A protein complex that contains the transforming acidic coiled coil (TACC) protein and the TOG protein (Mia1p/Alp7p and Alp14, respectively, in fission yeast), and is involved in microtubule array remodeling as cells progress through the cell cycle. The TACC/TOG complex is conserved in eukaryotes, associates with microtubules, and shuttles between the nucleus and the cytoplasm during interphase.
Identifier: GO:0070850
Parent terms: is a intracellular protein-containing complex
